Organism: Schizosaccharomyces pombe
Source: PomBase single-locus phenotype annotations

Genes whose perturbation gives this phenotype (45):
- pcf2 (CAF assembly factor complex subunit B Pcf2): pcf2delta (deletion, microscopy) PMID:18761674
- cdc18 (MCM loader): cdc18-K46 (unknown, Not assayed or wild type, microscopy) PMID:10888871
- chs1 (chitin synthase I): chs1delta (deletion, microscopy) PMID:10632879
- smp4 (protein Smp4): smp4delta (deletion, microscopy) PMID:30925937
- mek1 (meiosis-specific serine/threonine protein kinase): mek1delta (deletion, microscopy) PMID:20123974
- SPOM_SPBC30B4.09 (uncharacterized protein): SPBC30B4.09delta (deletion, microscopy) PMID:30925937
- omt2 (4-alpha-hydroxytetrahydrobiopterin dehydratase): omt2delta (deletion, microscopy) PMID:12786945
- spo15 (mitotic and meiotic spindle pole body protein, gamma tubulin complex linker-related Spo15): spo15-B225 (unknown, Not assayed or wild type, microscopy) PMID:3442824
- apc15 (anaphase-promoting complex platform subcomplex scaffold subunit Apc15): apc15delta (deletion, microscopy) PMID:12477395
- pcf1 (histone H3-H4 chaperone, CAF assembly factor (CAF-1) complex subunit A Pcf1): pcf1delta (deletion, microscopy) PMID:18761674
- rap1 (telomere-binding protein Rap1): rap1-32E (amino_acid_mutation, Not assayed or wild type, Other) PMID:26058898; rap1-32A (amino_acid_mutation, Not assayed or wild type, Other) PMID:26058898
- spn5 (meiotic septin Spn5): spn5delta (deletion, microscopy) PMID:20123972
- spn6 (septin Spn6): spn6delta (deletion, microscopy) PMID:20123972
- spo14 (GDP/GTP exchange factor Spo14): spo14-B221 (nucleotide_mutation, Not assayed or wild type, microscopy) PMID:3442824
- spo13 (protein Spo13): spo13-B82 (unknown, Not assayed or wild type, microscopy) PMID:3442824
- cam1 (calmodulin): cam1-F116 (amino_acid_mutation, Not assayed or wild type, microscopy) PMID:2690071
- spo6 (Spo4-Spo6 kinase complex regulatory subunit Spo6): spo6-B79 (unknown, Not assayed or wild type, microscopy) PMID:3442824
- rec8 (meiotic cohesin complex kleisin subunit Rec8): rec8-RD1 (amino_acid_mutation, Not assayed or wild type, microscopy) PMID:14532136; rec8-RD2 (amino_acid_mutation, Not assayed or wild type, microscopy) PMID:14532136
- pik3 (phosphatidylinositol 3-kinase Pik3): pik3delta (deletion, microscopy) PMID:15189449
- mcm4 (MCM DNA helicase complex subunit Mcm4): cdc21-M68 (unknown, Not assayed or wild type, microscopy) PMID:10888871
- spo4 (serine/threonine protein kinase (DDK family) Spo4): spo4-B4 (unknown, Not assayed or wild type, microscopy) PMID:3442824
- mfr1 (ubiquitin ligase Mfr1): mfr1delta (deletion, microscopy) PMID:11405625
- smp1 (protein Smp1): smp1delta (deletion, microscopy) PMID:30925937
- rad3 (ATR checkpoint kinase Rad3): rad3delta (deletion, microscopy) PMID:10888871
- mcm2 (MCM DNA helicase complex subunit Mcm2): cdc19-P1 (amino_acid_mutation, Not assayed or wild type, microscopy) PMID:10888871
- spo3 (sporulation protein Spo3): spo3-B3 (unknown, Not assayed or wild type, microscopy) PMID:3442824
- rad4 (BRCT domain protein Rad4): rad4-116 (amino_acid_mutation, Not assayed or wild type, microscopy) PMID:10888871
- vps5 (retromer complex subunit Vps5): vps5delta (deletion, microscopy) PMID:15189449
- spo5 (meiotic RNA-binding protein 1): spo5-B37 (unknown, Not assayed or wild type, microscopy) PMID:3442824
- apc14 (anaphase-promoting complex subunit Apc14): apc14delta (deletion, microscopy) PMID:12786945; apc14delta (deletion, Other) PMID:12477395
- spn2 (septin spn2): spn2delta (deletion, microscopy) PMID:20123972
- spo20 (phosphatidylinositol/phosphatidylcholine transfer protein Spo20): spo20-KC104 (amino_acid_mutation, Not assayed or wild type, microscopy) PMID:11294895
- spo2 (protein Spo2): spo2-B1 (unknown, Not assayed or wild type, microscopy) PMID:3442824
- crp79 (poly(A)-binding protein Crp79): crp79delta (deletion, microscopy) PMID:20531409; crp79delta (deletion, microscopy) PMID:33202882; meu5-E33 (nucleotide_mutation, Not assayed or wild type, microscopy) PMID:33202882
- omt3 (ncRNA): omt3delta (deletion, microscopy) PMID:12786945
- pkl1 (kinesin-14 family minus-end directed microtubule motor Pkl1): pkl1delta (deletion, microscopy) PMID:8898367
- cds1 (replication checkpoint kinase cds1): cds1delta (deletion, microscopy) PMID:10888871
- iss10 (protein Iss10): iss10+ (wild_type, Overexpression, microscopy) PMID:23980030
- spo9 (ER farnesyl pyrophosphate synthetase Erg20): spo9delta (deletion, microscopy) PMID:17596513
- vps17 (retromer complex subunit Vps17): vps17delta (deletion, microscopy) PMID:15189449
- spn7 (meiotic septin Spn7): spn7delta (deletion, microscopy) PMID:20123972
- pom1 (DYRK family cell polarity protein kinase Pom1): pom1delta (deletion, cell growth assay) PMID:9573052
- hop1 (synaptonemal complex-associated protein hop1): hop1delta (deletion, microscopy) PMID:20123974
- smp2 (protein smp2): smp2delta (deletion, microscopy) PMID:30925937
- chk1 (protein kinase Chk1): chk1delta (deletion, microscopy) PMID:10888871

Further genes annotated to more specific terms (8):
- pfa5 (palmitoyltransferase Pfa5)
- akr1 (palmitoyltransferase Akr1)
- tel2 (TTT co-chaperone complex LRR repeat subunit Tel2)
- pat1 (serine/threonine protein kinase Ran1/Pat1)
- mcp6 (horsetail movement protein Hrs1/Mcp6)
- rgs1 (G-protein-signaling regulator Rgs1)
- rho3 (Rho family GTPase Rho3)
- pfa3 (palmitoyltransferase Pfa3)

Phenotype: normal meiosis
A cellular process phenotype in which the meiotic nuclear divisions are normal (i.e. indistinguishable from wild type).
Identifier: FYPO:0000478
Synonyms: normal meiotic nuclear division
Parent terms: is a normal meiotic cell cycle process
Child terms with annotated genes: normal zygotic meiosis (6); normal azygotic meiosis (3)
